ZBED1 (zinc finger BED-type containing 1)
Homo sapiens, ChEA3 tissue library, muscle

Content: genes co-expressed with the factor in samples of this tissue

Co-expressed genes (300):
RCC1L, MAFA, AK1, PINK1, ACSM5, FTCDNL1, KDM8, RITA1, ADSL, FAM53C, C10orf143, ZNF839, SLC37A4, ARIH2, NINJ2, PRR34, NANOS1, DEXI, MTLN, DCUN1D2, ANKRD40, TBC1D14, GPS2, HOXA10, NDRG2,
HOXA7, PGAM2, CCM2L, MRLN, FBXO31, PABPC4, CAPN3, ATP13A5, VPS52, TADA2B, NSFL1C, C15orf61, MRPL46, STUB1, AAMDC, SLC38A3, COQ9, RP11-291L22.9, GRIP2, ACOT6, VPS51, RNF166, POLDIP2, AKTIP, GCSHP5,
INCA1, DES, C1QTNF9, TUBA4A, ACYP2, THTPA, YPEL3, CACNA2D3, TIMM23B, WDTC1, KRT8P12, WFIKKN2, ZC3HC1, OPLAH, PGPEP1L, STAC3, MAPK12, ZNF32, ZNRF1, EOLA1, TRIM72, ESRRA, KIF1C, SNX20, NEURL4,
ARHGEF10L, SYNM, CCDC192, KCNJ11, RELT, PSMD7, UBOX5, PHKG1, RASA4B, PEX5, TSSK1A, VXN, ST3GAL3, RP11-574E24.3, IDI2, GPR146, RAB40B, NEURL1, KCNS3, GUCD1, GOLGA7B, EEF1D, CPO, TUBA8, TMEM184A,
MYADML2, LBX1, IPO13, EMC9, VWA7, ZFAT, FOXK2, CD38, PLPP7, ENSA, CHMP6, TMEM266, DDN, RXRA, TIRAP, UBAC1, DUSP13B, IMPA2, KCNJ12, SHISA4, SYNGR2, RP11-486O13.5, FAM220A, NUDT3, FBP2,
MAN2A2, PLEKHM2, DUSP26, LRRC14B, C19orf47, BTBD6, SPAAR, ZDHHC4, OR8T1P, ATG4D, CCDC28B, UBE2D4, RP11-451G4.2, RP11-702H23.2, AC130709.1, TMEM38A, PARVB, SCN1B, DHRS4, DVL1, ART1, ASB10, LRRC20, TCAP, PERM1,
UBL4A, DNASE1L1, RP11-231P20.5, MYBPC2, ENO3, ZRANB1, CFAP46, NUDT22, OR7E47P, NDUFV2P1, GPD1, RP11-613H2.1, CSPG4P13, D2HGDH, GPR157, RNF123, ATP2A1, UCP3, SMTNL2, PSMF1, FHOD1, ARL6IP4, SERGEF, LMO1, EXOC3,
MYOZ3, PPP2R2D, PROB1, PEBP4, RP11-100G15.12, RPUSD4, PCBP1, MACROD1, GAMT, CAMK2A, ALDH1L1, MCRIP2, ASB16, SYNPO, RORC, FBXW4, FOXO4, TNNC2, SLC47A1, MAPT, JSRP1, PTCHD3P1, APIP, HOXA6, CCNQ,
ANKRD23, C6orf47, ADSS1, SLC24A3, SGCA, RP11-123K3.4, RPL3L, AGAP5, KEAP1, COBL, EEPD1, DHRS7C, COQ8A, ILRUN, SLC25A34, ATP2B2, RPP25L, DMTN, ACADS, PGM1, TMOD4, STK25, MAF1, CLUH, LINGO4,
ZNF76, PGP, VIPR2, KCNA7, ZBTB47, NMNAT3, DIS3L, BIN1, NCBP2L, ZNF710, LDHD, PPP1R3F, CCDC69, AP002884.2, FLII, KBTBD12, ABHD16A, COX6A2, ANK1, P2RY2, AIMP2, RGMA, CACNB1, MAP3K10, DGAT1,
DUSP3, ORAI1, DEPTOR, CACNG6, MLYCD, HEXIM2, VPS4A, RILP, CBX7, AGMAT, DUSP29, PRKAG3, RAMP3, PTPN3, MARCHF2, AKAP1, NT5C1A, SEMA4D, HOMER2, CRAT, TMEM11, COQ7, TNNI2, PYGM, SH2B2,
DUSP28, EEF1A2, CHRNA10, TCEA3, TMEM143, COQ10A, CNKSR1, AC097374.2, NOL3, UBE2QL1, PRKRA, RAB1B, KLHL34, HJV, FXYD1, PELI3, TWF2, GCSHP3, USP19, PRKN, C22orf39, ZNF747, ARHGEF15, RPH3AL, NARS2
